Organism: Sus scrofa
Source: Gene Ontology annotations
Aspect: biological process
Evidence codes: IBA biological aspect of ancestor

Genes annotated directly (1):
- MEIKIN (meiotic kinetochore factor): involved in, IBA

GO term: female meiosis chromosome segregation
The cell cycle process in which genetic material, in the form of chromosomes, is organized and then physically separated and apportioned to two or more sets during the meiotic cell cycle in a female.
Identifier: GO:0016321
Parent terms: is a meiotic chromosome segregation; part of female meiotic nuclear division
